# TG(20:4(5Z,8Z,11Z,14Z)/20:3(5Z,8Z,11Z)/20:4(8Z,11Z,14Z,17Z))

Organism: Homo sapiens
Source: Harmonizome dataset HMDB Metabolites of Enzymes
Set type: metabolite
Association: protein-metabolite associations by manual literature curation
Measurement: association by literature curation

Genes (34):
LIPC, CEL, DGAT1, MOGAT2, APOC3, MOGAT1, APOA4, DGAT2, CPT1B, MOGAT3, LIPA, P4HB, PNPLA3, APOE, PNLIPRP2, APOA5, LIPF, CPT1A, CPT2, SLC27A1, MTTP, MGLL, APOA1, CES1, PNLIP,
LIPG, PNPLA4, LPL, PLB1, CD36, CETP, PNLIPRP1, LIPE, APOB

Link: http://www.hmdb.ca/metabolites/HMDB54150
